GO0001892 embryonic placenta development
Mus musculus, miEAA, miRWalk GO mature

microRNAs (23):
mmu-let-7b-5p mmu-miR-124-3p mmu-miR-136-5p mmu-miR-140-5p mmu-miR-146a-5p mmu-miR-149-5p mmu-miR-150-5p mmu-miR-155-5p mmu-miR-181a-5p mmu-miR-19b-3p mmu-miR-24-3p mmu-miR-26a-5p mmu-miR-301b-3p mmu-miR-30a-5p mmu-miR-30e-5p mmu-miR-31-5p mmu-miR-340-5p mmu-miR-34a-5p mmu-miR-34b-5p mmu-miR-362-5p mmu-miR-758-3p mmu-miR-9-5p mmu-miR-93-5p
